Organism: Danio rerio
Source: Alliance of Genome Resources disease annotations
Evidence codes: IEA electronic annotation

Associated genes (2):
- hgfa (hepatocyte growth factor a): implicated via orthology, IEA based on HGF (Hsa), Hgf (Mmu)
- hgfb (hepatocyte growth factor b): implicated via orthology, IEA based on HGF (Hsa), Hgf (Mmu)

Disease: autosomal recessive nonsyndromic deafness 39
An autosomal recessive nonsyndromic deafness that is characterized by prelingual onset with severe to profound, downsloping hearing loss and has material basis in mutation in the HGF gene on chromosome 7q21.
Identifier: DOID:0110497
Synonyms: autosomal recessive deafness 39; AUTOSOMAL RECESSIVE NONSYNDROMIC HEARING LOSS 39; DFNB39
Parent terms: is a autosomal recessive nonsyndromic deafness
